Organism: Xenopus tropicalis
Source: Gene Ontology annotations
Aspect: cellular component
Evidence codes: IBA biological aspect of ancestor

Genes annotated directly (1):
- cga (glycoprotein hormones, alpha polypeptide): part of, IBA

GO term: follicle-stimulating hormone complex
A gonadotrophic glycoprotein hormone secreted, in mammals, by the anterior pituitary gland; consists of alpha and beta subunits, the latter of which confers hormonal specificity.
Identifier: GO:0016914
Synonyms: follicle stimulating hormone complex; FSH complex
Parent terms: is a pituitary gonadotropin complex
